Organism: Homo sapiens
Source: DisGeNET, all sources
Class: Disease or Syndrome

Score 0.1 to 0.3 (3):
ATP2A2, HLA-DRB1, BTNL2

Score below 0.1, mostly text-mined (4):
ESR1, G6PD, HP, IL18

Disease: Hypertrophy of parotid gland
UMLS: C0341047
